# synaptic transmission, glycinergic

Organism: Canis lupus familiaris
Source: Gene Ontology annotations
Aspect: biological process
Evidence codes: IBA biological aspect of ancestor; IEA electronic annotation

The vesicular release of glycine from a presynapse, across a chemical synapse, the subsequent activation of glycine receptors at the postsynapse of a target cell (neuron, muscle, or secretory cell) and the effects of this activation on the postsynaptic membrane potential and ionic composition of the postsynaptic cytosol. This process encompasses both spontaneous and evoked release of neurotransmitter and all parts of synaptic vesicle exocytosis. Evoked transmission starts with the arrival of an action potential at the presynapse.

Genes annotated directly (2):
- GLRB (glycine receptor beta): involved in, IBA
- SLC6A5 (solute carrier family 6 member 5): involved in, IBA; IEA

Identifier: GO:0060012
Synonyms: glycinergic synaptic transmission
Parent terms: is a chemical synaptic transmission
